Organism: Homo sapiens
Source: Harmonizome dataset HPO Gene-Disease Associations
Set type: phenotype
Association: gene-phenotype associations by mapping disease genes to disease phenotypes
Measurement: association by data aggregation

Genes (72):
NBN MLH1 CHEK2 BCS1L NDUFA2 PDHA1 LRRK2 MSH6 KCNT1 TYROBP CSF1R ZNF335 PTCH1 SDHA COX10 NDUFA9 MOCS2 AVP PSEN1 GRN PLP1 NDUFS4 L2HGDH FARS2 ERBB2
NDUFA10 NDUFAF6 NF2 APC SURF1 MSH2 RANBP2 SERPINI1 C9orf72 HSD17B4 NDUFS8 TREM2 BRAT1 ETFB TSC1 FOXRED1 ARX ETFA NDUFA12 NDUFS3 PRNP PMS2 TSC2 TSEN54 ETFDH
CDKN2A HTT NDUFS7 PLA2G6 VRK1 PAX2 LMNB1 NF1 TBP AP4M1 POLG MOCS1 MAPT NDUFAF2 LRPPRC SCO2 TFG PRKN CHMP2B ATXN3 COX15 ERCC6

Set: abnormality of the glial cells
An abnormality of the glia cell. (Human Phenotype Ontology, HP_0100705)
Link: http://compbio.charite.de/hpoweb/showterm?id=HP:0100705
